# 3'-deoxyribose phosphate lyase activity

Organism: Nakaseomyces glabratus CBS 138
Source: Gene Ontology annotations
Aspect: molecular function
Evidence codes: IEA electronic annotation

Catalysis of the conversion of a 3'-deoxyribose phosphate in DNA to a 3'-phosphate.

Genes annotated directly (1):
- CAGL0K06875g: enables, IEA

Identifier: GO:0106334
Parent terms: is a lyase activity; is a catalytic activity, acting on DNA
